# Phosphatidylinositol phosphate metabolism

Organism: Homo sapiens
Source: EHMN, ConsensusPathDB

Genes (93):
- ALG3 (ALG3 alpha-1,3- mannosyltransferase)
- ARCN1 (archain 1 coat protein complex I subunit delta)
- ATP10A (ATPase phospholipid transporting 10A (putative))
- ATP8A1 (ATPase phospholipid transporting 8A1)
- ATP8B1 (ATPase phospholipid transporting 8B1)
- ATP8B2 (ATPase phospholipid transporting 8B2)
- ATP8B3 (ATPase phospholipid transporting 8B3)
- CDIPT (CDP-diacylglycerol--inositol 3-phosphatidyltransferase)
- COPA (coat protein complex I subunit alpha)
- COPB1 (coat protein complex I subunit beta 1)
- COPB2 (coat protein complex I subunit beta 2)
- COPE (coat protein complex I subunit epsilon)
- COPG1 (coat protein complex I subunit gamma 1)
- COPG2 (coat protein complex I subunit gamma 2)
- GLA (galactosidase alpha)
- GPLD1 (glycosylphosphatidylinositol specific phospholipase D1)
- INPP5E (inositol polyphosphate-5-phosphatase E)
- INPP5K (inositol polyphosphate-5-phosphatase K)
- IPMK (inositol polyphosphate multikinase)
- ITPKA (inositol-trisphosphate 3-kinase A)
- ITPKB (inositol-trisphosphate 3-kinase B)
- ITPKC (inositol-trisphosphate 3-kinase C)
- MINPP1 (multiple inositol-polyphosphate phosphatase 1)
- NDUFS3 (NADH:ubiquinone oxidoreductase core subunit S3)
- NUP107 (nucleoporin 107)
- NUP133 (nucleoporin 133)
- NUP153 (nucleoporin 153)
- NUP155 (nucleoporin 155)
- NUP160 (nucleoporin 160)
- NUP188 (nucleoporin 188)
- NUP205 (nucleoporin 205)
- NUP210 (nucleoporin 210)
- NUP210L (nucleoporin 210 like)
- NUP214 (nucleoporin 214)
- NUP35 (nucleoporin 35)
- NUP37 (nucleoporin 37)
- NUP42 (nucleoporin 42)
- NUP43 (nucleoporin 43)
- NUP50 (nucleoporin 50)
- NUP54 (nucleoporin 54)
- NUP58 (nucleoporin 58)
- NUP62 (nucleoporin 62)
- NUP62CL (nucleoporin 62 C-terminal like)
- NUP85 (nucleoporin 85)
- NUP88 (nucleoporin 88)
- NUP93 (nucleoporin 93)
- NUP98 (nucleoporin 98 and 96 precursor)
- OCRL (OCRL inositol polyphosphate-5-phosphatase)
- OXSM (3-oxoacyl-ACP synthase, mitochondrial)
- PI4KA (phosphatidylinositol 4-kinase alpha)
- PI4KB (phosphatidylinositol 4-kinase beta)
- PIGA (phosphatidylinositol glycan anchor biosynthesis class A)
- PIGB (phosphatidylinositol glycan anchor biosynthesis class B)
- PIGC (phosphatidylinositol glycan anchor biosynthesis class C)
- PIGF (phosphatidylinositol glycan anchor biosynthesis class F)
- PIGH (phosphatidylinositol glycan anchor biosynthesis class H)
- PIGL (phosphatidylinositol glycan anchor biosynthesis class L)
- PIK3C2A (phosphatidylinositol-4-phosphate 3-kinase catalytic subunit type 2 alpha)
- PIK3C2B (phosphatidylinositol-4-phosphate 3-kinase catalytic subunit type 2 beta)
- PIK3C2G (phosphatidylinositol-4-phosphate 3-kinase catalytic subunit type 2 gamma)
- PIK3C3 (phosphatidylinositol 3-kinase catalytic subunit type 3)
- PIK3CA (phosphatidylinositol-4,5-bisphosphate 3-kinase catalytic subunit alpha)
- PIK3CB (phosphatidylinositol-4,5-bisphosphate 3-kinase catalytic subunit beta)
- PIK3CD (phosphatidylinositol-4,5-bisphosphate 3-kinase catalytic subunit delta)
- PIK3CG (phosphatidylinositol-4,5-bisphosphate 3-kinase catalytic subunit gamma)
- PIP4K2A (phosphatidylinositol-5-phosphate 4-kinase type 2 alpha)
- PIP4K2B (phosphatidylinositol-5-phosphate 4-kinase type 2 beta)
- PIP4K2C (phosphatidylinositol-5-phosphate 4-kinase type 2 gamma)
- PIP5K1A (phosphatidylinositol-4-phosphate 5-kinase type 1 alpha)
- PIP5K1B (phosphatidylinositol-4-phosphate 5-kinase type 1 beta)
- PIP5K1C (phosphatidylinositol-4-phosphate 5-kinase type 1 gamma)
- PLCB1 (phospholipase C beta 1)
- PLCB2 (phospholipase C beta 2)
- PLCB3 (phospholipase C beta 3)
- PLCB4 (phospholipase C beta 4)
- PLCD1 (phospholipase C delta 1)
- PLCD3 (phospholipase C delta 3)
- PLCD4 (phospholipase C delta 4)
- PLCE1 (phospholipase C epsilon 1)
- PLCH1 (phospholipase C eta 1)
- PLCH2 (phospholipase C eta 2)
- PLD1 (phospholipase D1)
- PLD2 (phospholipase D2)
- PTPMT1 (protein tyrosine phosphatase mitochondrial 1)
- RANBP2 (RAN binding protein 2)
- SLC17A5 (solute carrier family 17 member 5)
- SLC2A13 (solute carrier family 2 member 13)
- SLC37A4 (solute carrier family 37 member 4)
- SLC5A11 (solute carrier family 5 member 11)
- SLC5A3 (solute carrier family 5 member 3)
- TGS1 (trimethylguanosine synthase 1)
- TMEM216 (transmembrane protein 216)
- TPTE2 (transmembrane phosphoinositide 3-phosphatase and tensin homolog 2)
